5q-syndrome
Homo sapiens, DisGeNET, all sources

UMLS: C0740302
Class: Disease or Syndrome

Score 0.3 or more (1):
RPS14

Score below 0.1, mostly text-mined (44):
- TP53 (tumor protein p53)
- MIR145 (microRNA 145)
- MIR146A (microRNA 146a)
- SPARC (secreted protein acidic and cysteine rich)
- CSF1R (colony stimulating factor 1 receptor)
- TRPM1 (transient receptor potential cation channel subfamily M member 1)
- RARS1 (arginyl-tRNA synthetase 1)
- CD74 (CD74 molecule)
- EGR1 (early growth response 1)
- F2R (coagulation factor II thrombin receptor)
- FGF1 (fibroblast growth factor 1)
- GLRA1 (glycine receptor alpha 1)
- IL12B (interleukin 12B)
- ANXA5 (annexin A5)
- ATOX1 (antioxidant 1 copper chaperone)
- CD14 (CD14 molecule)
- CD34 (CD34 molecule)
- CCR7 (C-C motif chemokine receptor 7)
- CSF2 (colony stimulating factor 2)
- CSNK1A1 (casein kinase 1 alpha 1)
- EPO (erythropoietin)
- MECOM (MDS1 and EVI1 complex locus)
- FLI1 (Fli-1 proto-oncogene, ETS transcription factor)
- HMMR (hyaluronan mediated motility receptor)
- HSPA4 (heat shock protein family A (Hsp70) member 4)
- HSPA9 (heat shock protein family A (Hsp70) member 9)
- HTC2 (hypertrichosis 2 (generalized, congenital))
- IL3 (interleukin 3)
- IL5 (interleukin 5)
- IRF1 (interferon regulatory factor 1)
- JAK2 (Janus kinase 2)
- KITLG (KIT ligand)
- MSX2 (msh homeobox 2)
- MYD88 (MYD88 innate immune signal transduction adaptor)
- NPM1 (nucleophosmin 1)
- S100A8 (S100 calcium binding protein A8)
- ATXN1 (ataxin 1)
- THOP1 (thimet oligopeptidase 1)
- TTN (titin)
- KLF1 (KLF transcription factor 1)
- LARP1 (La ribonucleoprotein 1, translational regulator)
- SH3TC2 (SH3 domain and tetratricopeptide repeats 2)
- TRPM3 (transient receptor potential cation channel subfamily M member 3)
- LINC00273 (long independently transcribed non-coding RNA 273)
